# IL1R -> NF-kB Signaling

Organism: Homo sapiens
Source: Enrichr library Elsevier Pathway Collection
Set type: genes taking part in a curated pathway
Resource: http://www.transgene.ru/disease-pathways/

Genes (20):
IL1A, IL1B, IL1R1, IL1RAP, IRAK1, IRAK4, MAP2K1, MAP2K2, MAP2K3, MAP2K6, MAP3K1, MAP3K5, MAP3K7, MAPK1, MAPK14, MAPK3, MYD88, NFKBIA, RAC1, TRAF6
